Organism: Homo sapiens
Source: ChIP-Atlas target genes
Method: ChIP-seq peaks within 1 kb of the transcription start site, averaged over public experiments; at most 1,000 genes are listed

Genes ranked by mean peak score (23):
- WDR74 (WD repeat domain 74)
- ZNF335 (zinc finger protein 335)
- POLDIP3 (DNA polymerase delta interacting protein 3)
- H2BC26 (H2B clustered histone 26)
- H2AC25 (H2A clustered histone 25)
- MTRNR2L2 (MT-RNR2 like 2 (pseudogene))
- H2BC6 (H2B clustered histone 6)
- CAPRIN1 (cell cycle associated protein 1)
- SIRT4 (sirtuin 4)
- KRTAP9-6 (keratin associated protein 9-6)
- EEF1A1 (eukaryotic translation elongation factor 1 alpha 1)
- TTI2 (TELO2 interacting protein 2)
- MTRNR2L8 (MT-RNR2 like 8 (pseudogene))
- H4C9 (H4 clustered histone 9)
- VDAC2 (voltage dependent anion channel 2)
- NME6 (NME/NM23 nucleoside diphosphate kinase 6)
- C12orf57 (chromosome 12 open reading frame 57)
- FLOT1 (flotillin 1)
- DYNC1LI2 (dynein cytoplasmic 1 light intermediate chain 2)
- RABL2B (RAB, member of RAS oncogene family like 2B)
- GOLGA5 (golgin A5)
- PAXBP1 (PAX3 and PAX7 binding protein 1)
- TM9SF1 (transmembrane 9 superfamily member 1)

Factor: CUL3 (cullin 3)
